dilated cardiomyopathy 1OO
Homo sapiens, Rat Genome Database disease ontology annotations

A dilated cardiomyopathy characterized by enlarged left ventricular end-diastolic diameter and reduced left ventricular ejection fraction, resulting in cardiac failure that may result in premature death and that has material basis in heterozygous mutation in the VEZF1 gene on chromosome 17q22.

Identifier: DOID:0061412
Synonyms: CARDIOMYOPATHY, DILATED, 100; CMD1OO; Dilated Cardiomyopathy 1OO
Parent terms: is a autosomal dominant disease; is a dilated cardiomyopathy
Evidence codes: IAGP association of genotype and phenotype

Genes annotated directly (1):
- VEZF1 (vascular endothelial zinc finger 1): IAGP from OMIM
